# bone density

Organism: Homo sapiens
Source: Harmonizome dataset GAD Gene-Disease Associations
Set type: disease
Association: gene-disease associations curated from genetic association studies
Measurement: genetic association by data aggregation from genome-wide association and other genetic association studies

The amount of mineral per square centimeter of BONE. This is the definition used in clinical practice. Actual bone density would be expressed in grams per milliliter. It is most frequently measured by X-RAY ABSORPTIOMETRY or TOMOGRAPHY, X RAY COMPUTED. Bone density is an important predictor for OSTEOPOROSIS. (Experimental Factor Ontology, EFO_0003923)

Genes (143):
ADAMTS18 ADGRV1 ADRB3 AHSG ALOX12 ALOX15 ALPL AMPH APOE AR ARHGAP1 ARHGAP10 ARID1B BGLAP BMP4 BPIFA3 CACNA1D CALCA CALCR CASR CCDC158 CCDC170 CCDC81 CCL2 CCL8
CCR2 CCR3 CD38 CEACAM1 CFTR CKAP5 CLCN7 CNOT6 CNTNAP2 COL1A1 COL1A2 CSMD1 CTNNBL1 CYP17A1 CYP19A1 CYP1A1 DBP DECR1 DGKB DLC1 DNAJC6 DRD4 ENPP1 ERBB4 ESR1
ESR2 ESRRA FAM3C FGF14 FOS FSIP1 GABPB1 GC GNRH1 GSTM1 HDAC5 HDAC9 HROB IBSP IFNAR1 IFNB1 IGF1 IL10 IL1R1 IL21R IL6 INO80 IQSEC3 IRAK1 JAG1
KL LDLR LEPR LRP5 MCUR1 MMP1 MMP9 MTMR2 MTTP NAALADL2 NALF1 NPPB NPY NR5A2 P4HA3 PARG PCNT PDE4D PDLIM4 PDZK1 PLOD1 POMC PON1 PON2 PRDM6
PRKCE PRR16 PSMA2 PTH PTH1R QPCT RASSF3 RBMS3 RGS8 RHOBTB1 RORA RUNX2 SEMA3C SLC14A2 SLC4A4 SMAD2 SMAD3 SMAD4 SNHG29 SP7 SPAG16 SPARC SPP1 SPTBN1 SVEP1
TANC1 TBC1D8 TGFB1 TGFBR2 TGFBR3 THRB TNFRSF11A TNFRSF11B TNFRSF1B TNFSF11 TRIM9 TSPAN7 VDR VIT VLDLR WIF1 WLS ZNF408
